Relations of Homo sapiens EPB41 in curated interaction databases, through Pathway Commons

EPB41 interacts with ABCE1 (BioGRID) [PMID 25659154]; ACP1 (IntAct) [PMID 17353931]; ACTA1 (HPRD) [PMID 11071908]; ACTB (DIP) [PMID 12044158]; AK2 (IntAct) [PMID 17353931]; APP (IntAct/HPRD) [PMID 16368544, 32814053]; ARF6 (BioGRID) [PMID 34079125, 35844135]; ARL14 (BioGRID) [PMID 35844135]; ATP5MG (IntAct) [PMID 17353931]; ATP5PO (IntAct) [PMID 17353931]; ATP6V1E1 (IntAct) [PMID 17353931]; AXL (BioGRID) [PMID 35022314]; BCAM (HPRD) [PMID 15238148]; BCAR1 (IntAct) [PMID 28007913]; BRD4 (BioGRID) [PMID 31239290]; C11orf52 (BioGRID) [PMID 34079125]; C2CD2 (BioGRID) [PMID 33961781]; C2CD2L (HPRD) [PMID 16368544]; CA2 (BioGRID) [PMID 24981860]; CACYBP (IntAct) [PMID 17353931]; CALR (IntAct/BioGRID) [PMID 17353931]; CASK (IntAct/BioGRID/HPRD) [PMID 9660868]; CAV1 (BioGRID) [PMID 34079125]; CBR1 (IntAct) [PMID 17353931]; CCNF (BioGRID) [PMID 36114006].
EPB41 interacts with CD44 (HPRD) [PMID 12901833]; CDH1 (BioGRID) [PMID 25468996]; CDK2 (IntAct/BioGRID) [PMID 17353931]; CDKN2A (IntAct) [PMID 17353931]; CENPJ (BioGRID/HPRD) [PMID 11003675]; CFAP100 (IntAct) [PMID 32814053]; CFTR (IntAct) [PMID 36012204]; CHEK2 (IntAct/BioGRID) [PMID 32707033]; CIC (BioGRID) [PMID 29844126]; CKMT1A (BioGRID) [PMID 24981860]; CKMT1B (BioGRID) [PMID 24981860]; CLIC1 (IntAct) [PMID 17353931]; CLNS1A (IntAct/BioGRID/HPRD) [PMID 9694734, 25416956, 35271311]; COPZ1 (IntAct) [PMID 17353931]; COX5B (IntAct) [PMID 17353931]; CRYAB (HPRD) [PMID 16368544]; CSTB (IntAct) [PMID 17353931]; CYCS (IntAct) [PMID 17353931]; DAD1 (IntAct) [PMID 17353931]; DCAF15 (BioGRID) [PMID 31452512]; DCTN1 (BioGRID) [PMID 10189366]; DHX9 (IntAct) [PMID 17353931]; DLG1 (BioGRID/HPRD) [PMID 7937897]; DRD2 (HPRD) [PMID 12181426]; DRD3 (HPRD) [PMID 12181426].
EPB41 interacts with DYNC1H1 (BioGRID) [PMID 10189366]; DYNC1LI2 (BioGRID) [PMID 28718761]; DYNLL1 (IntAct) [PMID 17353931]; DYNLRB1 (IntAct) [PMID 17353931]; ECHS1 (IntAct/BioGRID) [PMID 17353931]; EEF1B2 (IntAct) [PMID 17353931]; EEF2K (IntAct/BioGRID) [PMID 32707033, 33961781]; EGFR (HPRD) [PMID 1647028]; EIF1 (IntAct) [PMID 17353931]; EIF3G (BioGRID/HPRD) [PMID 10887144]; EIF4G1 (IntAct) [PMID 17353931]; ELOC (IntAct) [PMID 17353931]; EPB41L1 (BioGRID) [PMID 33961781]; EPB41L3 (BioGRID) [PMID 33961781]; EPB42 (HPRD) [PMID 2968981]; ESR1 (IntAct/BioGRID) [PMID 31527615]; ESR2 (BioGRID) [PMID 29509190]; EZR (IntAct/BioGRID) [PMID 29568061]; FABP5 (IntAct) [PMID 17353931]; FGFR3 (IntAct) [PMID 34591642]; FHL1 (IntAct) [PMID 17353931]; FKBP1A (IntAct) [PMID 17353931]; FKBP2 (HPRD) [PMID 9531554]; FLOT1 (BioGRID) [PMID 34079125]; FN1 (IntAct/BioGRID) [PMID 19738201].
EPB41 interacts with GBF1 (BioGRID) [PMID 31519766]; GDI1 (HPRD) [PMID 16368544]; GOT2 (IntAct) [PMID 17353931]; GRIA4 (BioGRID) [PMID 12574408]; GYPC (IntAct/HPRD) [PMID 11423550, 22449961]; HADHA (IntAct) [PMID 17353931]; HIGD1A (IntAct) [PMID 17353931]; HNRNPL (BioGRID) [PMID 28611215]; HPRT1 (IntAct) [PMID 17353931]; HRAS (BioGRID) [PMID 30442766, 30639242]; HSPA8 (BioGRID) [PMID 32687490]; HSPE1 (IntAct) [PMID 17353931]; HTT (IntAct) [PMID 17500595]; HULC (BioGRID) [PMID 32572027]; KCNK3 (IntAct) [PMID 36012204]; KDM4C (IntAct/BioGRID) [PMID 24981860]; KPNA2 (BioGRID/HPRD) [PMID 10359596]; KRAS (BioGRID) [PMID 30442766, 34079125]; KRT222 (BioGRID) [PMID 33961781]; LAMP1 (BioGRID) [PMID 34079125]; LRPPRC (IntAct) [PMID 17353931]; LRRC59 (IntAct) [PMID 17353931]; LRRK2 (IntAct) [PMID 31046837]; LYN (BioGRID) [PMID 34079125]; MACROD1 (HPRD) [PMID 16368544].
EPB41 interacts with MAPRE1 (IntAct) [PMID 17353931]; MAPT (IntAct/BioGRID) [PMID 35063084, 36634849]; MARCKS (BioGRID) [PMID 34079125]; MED4 (IntAct/BioGRID) [PMID 25281560]; MIF (IntAct) [PMID 17353931]; MRPL57 (IntAct) [PMID 17353931]; MTPN (IntAct) [PMID 17353931]; MYH1 (IntAct) [PMID 17353931]; MYH10 (IntAct) [PMID 17353931]; MYH9 (IntAct/BioGRID) [PMID 17353931]; MYL1 (HPRD) [PMID 11071908]; NAA40 (BioGRID) [PMID 33916271]; NECAP1 (BioGRID) [PMID 35271311]; NFE2L2 (IntAct) [PMID 34591642]; NPPA (BioGRID) [PMID 12542678]; NRAS (BioGRID) [PMID 30442766]; NSD3 (IntAct/BioGRID) [PMID 30021884]; NTRK1 (BioGRID) [PMID 25921289]; NUMA1 (BioGRID/HPRD) [PMID 10189366, 35271311]; NUP155 (IntAct) [PMID 17353931]; OCLN (BioGRID) [PMID 34079125]; OPTN (BioGRID) [PMID 33961781]; PAFAH1B2 (IntAct) [PMID 17353931]; PAICS (IntAct/BioGRID) [PMID 17353931]; PCBD1 (IntAct) [PMID 17353931].
EPB41 interacts with PCMT1 (IntAct) [PMID 17353931]; PCNA (IntAct) [PMID 17353931]; PEBP1 (IntAct) [PMID 17353931]; PFAS (IntAct/BioGRID) [PMID 17353931]; PFN2 (IntAct) [PMID 17353931]; PHB2 (IntAct) [PMID 17353931]; PHLPP1 (BioGRID) [PMID 33397691]; PIN1 (IntAct) [PMID 17353931]; PIN4 (IntAct) [PMID 17353931]; PLEKHA4 (BioGRID) [PMID 31091453]; PNP (IntAct) [PMID 17353931]; PRKCB (HPRD) [PMID 15611095]; PRKN (BioGRID) [PMID 35509820]; PSMA1 (IntAct) [PMID 17353931]; PSMA6 (IntAct) [PMID 17353931]; PSMA7 (IntAct) [PMID 17353931]; PSMB1 (IntAct) [PMID 17353931]; PSMB3 (IntAct) [PMID 17353931]; PSMB5 (IntAct) [PMID 17353931]; PSMB7 (IntAct) [PMID 17353931]; PSMC4 (IntAct) [PMID 17353931]; PSME3 (IntAct) [PMID 17353931]; RAB10 (IntAct) [PMID 17353931]; RAB11A (BioGRID) [PMID 37232246]; RAB11B (IntAct) [PMID 17353931].
EPB41 interacts with RAB25 (BioGRID) [PMID 37232246]; RAB2A (IntAct) [PMID 17353931]; RAB35 (BioGRID) [PMID 34079125]; RAB5C (IntAct) [PMID 17353931]; RAB8A (IntAct) [PMID 17353931]; RANBP1 (IntAct) [PMID 17353931]; RHOD (BioGRID) [PMID 31871319]; RHOF (BioGRID) [PMID 31871319]; RHOG (BioGRID) [PMID 31871319]; RICTOR (BioGRID) [PMID 35973513]; RNPS1 (BioGRID) [PMID 33961781]; RPL38 (IntAct) [PMID 17353931]; RPS21 (IntAct) [PMID 17353931]; RPS3A (IntAct) [PMID 17353931]; RWDD2B (IntAct/BioGRID) [PMID 25416956]; S100A11 (IntAct) [PMID 17353931]; SAR1A (IntAct) [PMID 17353931]; SCP2 (IntAct) [PMID 17353931]; SEC14L1 (HPRD) [PMID 16368544]; SEC62 (BioGRID) [PMID 32788342]; SF1 (BioGRID) [PMID 24981860]; SF3A1 (BioGRID) [PMID 26344197]; SF3A3 (BioGRID) [PMID 26344197]; SLC4A1 (HPRD) [PMID 1639060]; SLIRP (IntAct) [PMID 17353931].
EPB41 interacts with SMAD3 (HPRD) [PMID 15527767]; SNRNP200 (IntAct) [PMID 17353931]; SNU13 (IntAct) [PMID 17353931]; SNX3 (IntAct) [PMID 17353931]; SPTA1 (DIP) [PMID 12044158]; SPTAN1 (BioGRID/HPRD) [PMID 12044158, 12049649]; SPTB (DIP/BioGRID/HPRD) [PMID 7673158, 12044158]; SPTBN1 (HPRD) [PMID 12901833]; SRP9 (IntAct) [PMID 17353931]; STIP1 (IntAct) [PMID 17353931]; STX6 (BioGRID) [PMID 34079125]; TAGLN2 (IntAct/BioGRID) [PMID 17353931]; TGOLN2 (IntAct/BioGRID) [PMID 29568061]; TIMM13 (IntAct) [PMID 17353931]; TIPARP (BioGRID) [PMID 35439318]; TJP2 (BioGRID/HPRD) [PMID 10874042]; TMEM33 (IntAct) [PMID 17353931]; TMOD1 (BioGRID) [PMID 34079125]; TP53 (BioGRID) [PMID 32807901]; TPM1 (HPRD) [PMID 11071908]; TPM2 (IntAct) [PMID 17353931]; TPT1 (IntAct) [PMID 17353931]; TRIM25 (BioGRID) [PMID 29117863]; TRIM67 (BioGRID) [PMID 36215168]; TRMT112 (IntAct) [PMID 17353931].
EPB41 interacts with TSN (IntAct) [PMID 17353931]; TUBA4A (HPRD) [PMID 15184364]; TUFM (IntAct) [PMID 17353931]; TXN (IntAct) [PMID 17353931]; TXNDC17 (IntAct) [PMID 17353931]; U2AF1 (HPRD) [PMID 9645944]; U2AF2 (HPRD) [PMID 9645944]; UBE2L3 (IntAct) [PMID 17353931]; UBE2M (BioGRID) [PMID 28581483]; UBE2V1 (IntAct) [PMID 17353931]; UFL1 (BioGRID) [PMID 32807901]; USP11 (BioGRID) [PMID 36490346]; VAMP3 (IntAct) [PMID 17353931]; VARS1 (IntAct/BioGRID) [PMID 17353931]; WDR3 (BioGRID) [PMID 35271311]; WWC1 (BioGRID) [PMID 33961781]; YWHAB (HPRD) [PMID 16368544]; YWHAE (BioGRID) [PMID 35271311]; YWHAG (IntAct/BioGRID) [PMID 17353931, 28514442, 33961781, 35271311, 36931259]; YWHAH (IntAct/BioGRID) [PMID 36931259]; YWHAQ (IntAct/BioGRID/HPRD) [PMID 16368544, 36931259]; ZCCHC10 (IntAct/BioGRID) [PMID 25416956]; ZRANB1 (BioGRID) [PMID 35944360].
EPB41 is in a complex with GYPC (CORUM) [PMID 10831591]; MPP1 (CORUM) [PMID 10831591].